Disease: 3-methylglutaconic aciduria type 1
Species: Drosophila melanogaster
Database: Alliance of Genome Resources disease annotations
Description: A 3-methylglutaconic aciduria that has material basis in homozygous or compound heterozygous mutation in the AUH gene on chromosome 9q22.31.
Identifier: DOID:0110002
Synonyms: 3-methylglutaconic aciduria type I; 3-methylglutaconyl-CoA hydratase deficiency; 3MG-CoA hydratase deficiency; AUH-RELATED DISORDER; MGA1; MGA type I
Parent terms: is a autosomal recessive disease; is a 3-methylglutaconic aciduria
Evidence codes: IEA electronic annotation

Associated genes (1):
- CG8778 (uncharacterized protein): implicated, CEA (TI{KozakGAL4}CG8778<CR70143-KO-kG4>) PMID:38416643 | implicated via orthology, IEA based on AUH (Hsa)
